# tumor necrosis factor receptor activity

Organism: Danio rerio
Source: Gene Ontology annotations
Aspect: molecular function
Evidence codes: IBA biological aspect of ancestor; IEA electronic annotation

Combining with tumor necrosis factor, a proinflammatory cytokine produced by monocytes and macrophages, to initiate a change in cell function.

Genes annotated directly (3):
- si:ch211-112c15.8 (si:ch211-112c15.8): enables, IBA
- tnfrsf11a (tumor necrosis factor receptor superfamily, member 11a, NFKB activator): enables, IBA
- tnfrsf18 (tumor necrosis factor receptor superfamily, member 18): enables, IEA

Identifier: GO:0005031
Synonyms: TNF receptor activity; tumor necrosis factor-activated receptor activity
Parent terms: is a death receptor activity
